Set: MP_ABNORMAL_ARGININE_LEVEL
Species: Mus musculus
Database: MSigDB 2026.2.Mm, Mammalian Phenotype Ontology
Description: anomaly in the amount of arginine, an alpha-amino acid that is glycine in which the alpha- is substituted by a 3-guanidinopropyl group
Exact source: MP:0030663

Members (11):
- Slc7a7 (solute carrier family 7 (cationic amino acid transporter, y+ system), member 7)
- Asl (argininosuccinate lyase)
- Arg1 (arginase, liver)
- Ass1 (argininosuccinate synthetase 1)
- Otc (ornithine transcarbamylase)
- Slc7a9 (solute carrier family 7 (cationic amino acid transporter, y+ system), member 9)
- Bcs1l (BCS1 homolog, ubiquinol-cytochrome c reductase complex chaperone)
- Arg2 (arginase type II)
- Slc3a1 (solute carrier family 3, member 1)
- Oat (ornithine aminotransferase)
- Hnf1a (HNF1 homeobox A)
